Gene set: Pulmonary supravalvular stenosis
Species: Homo sapiens
Database: Enrichr library Rare Diseases AutoRIF Gene Lists
Set type: genes associated with a disease
Resource: https://amp.pharm.mssm.edu/geneshot/

Genes (16):
- SMS (spermine synthase)
- SCD (stearoyl-CoA desaturase)
- MAL (mal, T cell differentiation protein (MAL blood group))
- RAN (RAN, member RAS oncogene family)
- ABCC6 (ATP binding cassette subfamily C member 6)
- FBLN5 (fibulin 5)
- TPM3 (tropomyosin 3)
- LIMK1 (LIM domain kinase 1)
- MOS (MOS proto-oncogene, serine/threonine kinase)
- MVP (major vault protein)
- APCS (amyloid P component, serum)
- BAD (BCL2 associated agonist of cell death)
- CARS1 (cysteinyl-tRNA synthetase 1)
- IGFBP7 (insulin like growth factor binding protein 7)
- FBN1 (fibrillin 1)
- ELN (elastin)
